Organism: Homo sapiens
Source: Harmonizome dataset Reactome Pathways 2024
Set type: pathway
Association: protein-pathway associations from curated pathways
Measurement: association by literature curation

Genes (69):
ACTR1A AKAP9 ALMS1 CCP110 CDK1 CDK5RAP2 CEP131 CEP135 CEP152 CEP164 CEP192 CEP250 CEP290 CEP41 CEP43 CEP57 CEP63 CEP70 CEP72 CEP76 CEP78 CETN2 CKAP5 CLASP1 CNTRL
CPAP CSNK1D CSNK1E DCTN1 DCTN2 DCTN3 DYNC1H1 DYNC1I2 DYNLL1 HAUS1 HAUS2 HAUS3 HAUS4 HAUS5 HAUS6 HAUS7 HAUS8 HSP90AA1 MAPRE1 NDE1 NEDD1 NEK2 NINL ODF2 OFD1
PAFAH1B1 PCM1 PCNT PLK1 PLK4 PPP2R1A PRKACA PRKAR2B SDCCAG8 SFI1 SSNA1 TUBA1A TUBA4A TUBB TUBB4A TUBB4B TUBG1 YWHAE YWHAG

Set: Loss of Nlp from mitotic centrosomes
Link: https://reactome.org/PathwayBrowser/#/R-HSA-380259
